microRNA set: transmitter-gated ion channel activity
Species: Homo sapiens
Database: miEAA, miRPathDB GO Molecular function mature

microRNAs (2):
- hsa-miR-424-3p
- hsa-miR-548ad-3p
